Compound: phenylalanine
Species: Homo sapiens
Database: Probes & Drugs

Targets (9):
- PKM (pyruvate kinase M1/2): biochemical pActivity 10.26
- SLC7A5 (solute carrier family 7 member 5): biochemical pActivity 4.26; cellular pActivity 4.16
- TH (tyrosine hydroxylase): binding agent
- CACNA2D1 (calcium voltage-gated channel auxiliary subunit alpha2delta 1): biochemical pActivity 6.01
- IAP: biochemical pActivity 4.0; cellular pActivity 4.1
- ALPL (alkaline phosphatase, biomineralization associated): biochemical pActivity 4.1
- GPR139 (G protein-coupled receptor 139): agonist; biochemical pActivity 4.51
- XIAP (X-linked inhibitor of apoptosis): cellular pActivity 4.1
- PTGS1 (prostaglandin-endoperoxide synthase 1): biochemical pActivity 4.55
